GO term: malonyl-CoA catabolic process
Species: Rattus norvegicus
Database: Gene Ontology annotations
Description: The chemical reactions and pathways resulting in the breakdown of malonyl-CoA, the S-malonyl derivative of coenzyme A.
Identifier: GO:2001294
Synonyms: malonyl-CoA breakdown; malonyl-CoA catabolism; malonyl-CoA degradation
Parent terms: is a sulfur compound catabolic process; is a purine-containing compound catabolic process; is a nucleoside phosphate catabolic process; is a malonyl-CoA metabolic process
Aspect: biological process
Evidence codes: IBA biological aspect of ancestor; IEA electronic annotation; ISO sequence orthology; ISS sequence or structural similarity

Genes annotated directly (4):
- Nudt19 (nudix hydrolase 19): involved in, ISS; IEA; ISO
- Nudt8 (nudix hydrolase 8): involved in, ISO
- Mlycd (malonyl-CoA decarboxylase): involved in, ISS; IBA; IEA; ISO
- Nudt7 (nudix hydrolase 7): involved in, ISO
